Phenotype: Splenic hemophagocytosis
Species: Homo sapiens
Database: Human Phenotype Ontology gene annotations
Description: Phagocytosis of erythrocytes, lymphocytes or other hematopoietic precursors by histiocytes or macrophages observed in the spleen.
Identifier: HP:0034799
Synonyms: Spleen hemophagocytosis
Parent terms: is a Hemophagocytosis

Genes with this phenotype in their diseases (1):
- XIAP (X-linked inhibitor of apoptosis): X-linked lymphoproliferative disease due to XIAP deficiency (ORPHA:538934, frequent)
